Organism: Homo sapiens
Source: Enrichr library Rare Diseases GeneRIF ARCHS4 Predictions
Set type: genes associated with a disease
Resource: https://www.ncbi.nlm.nih.gov/gene/about-generif

Genes (200):
ABCC1, ABL1, ACIN1, ACTN1, ACTN4, ADAM15, ADAM9, AKT1, ANAPC2, ANKRD52, ANXA5, AP2M1, AP3D1, APH1A, APLP2, ARFGAP1, ARHGEF11, ATN1, ATP13A1, ATXN2L, ATXN7L3, BAG6, BCAR1, BCL9L, BLTP2,
CALR, CAPN1, CAPN2, CARM1, CCAR2, CDC37, CDC42BPB, CEP170B, CHPF2, CIC, CLCN7, CLIC4, CLPTM1, CNOT12, COL18A1, COPG1, CTNNA1, CYFIP1, DAPK3, DCAF15, DHX38, DNM2, DVL3, ECE1, EEF2,
EIF4G1, EIF4H, ERF, EXOC7, FBXL19, FKBP10, FLII, FLNA, FLNB, FOSL2, FSCN1, FUBP3, GAA, GAK, GALNT2, GANAB, GATAD2A, GBF1, GCN1, GNB2, GPC1, GPR107, GTF3C1, HDLBP, HGS,
HMGXB3, HNRNPL, HNRNPUL1, HNRNPUL2-BSCL2, INF2, INPPL1, INTS1, ISY1-RAB43, ITGB1, ITPR3, KDM5C, KHSRP, KIRREL1, LAMB2, LAMC1, LAMP1, LASP1, LMNA, LMNB2, LRRC59, MAN1B1, MAPKAPK2, MGAT1, MGAT4B, MINK1,
MMP14, MOGS, MYBBP1A, MYH9, MYO1C, MYO9B, MYOF, NACC1, NCOR2, NDOR1, NDST1, NECTIN2, NIBAN2, NOMO1, NOP9, NOTCH2, NUCB1, NUMA1, P4HB, PCNX3, PDIA3, PHRF1, PIEZO1, PIP5K1A, PKD1P1,
PKM, PLCB3, PLEKHM2, PLXNA1, PLXNB2, PNPLA6, POFUT2, POLR2A, PPARD, PRKCSH, PRPF8, PRR12, PRRC2A, PSMD3, PTBP1, PTPN23, PVR, PXN, RAB35, RAB5C, RAD23B, RAI1, RAVER1, REXO1, RPS6KA4,
SBF1, SBNO2, SCAF1, SCRIB, SDF4, SEC16A, SEC61A1, SELENON, SENP3, SEPTIN9, SERPINH1, SHC1, SKIC2, SLC12A4, SLC39A7, SLC4A2, SMG5, SNRNP70, SRCAP, STRN4, SUPT6H, SURF4, SZRD1, TAF1C, TAOK2,
TBC1D9B, TFE3, TLN1, TMEM184B, TMEM259, TMEM63B, TPD52L2, TPM4, TRAF7, TRIM28, TRRAP, TTYH3, U2AF2, UBA1, UPF1, USP19, USP5, VCP, WDR1, WDR6, XAB2, YKT6, ZC3H7B, ZDHHC5, ZSWIM8

Set: Pancreatic islet cell tumors
